Set: ATP generation from ADP (GO:0006757)
Species: Drosophila melanogaster
Database: FlyEnrichr library GO Biological Process 2018
Set type: genes annotated to a Gene Ontology biological process

Genes (20):
Pgk Pgi CG9010 CG9961 PyK CG2964 CG11249 CG7362 Tpi CG7069 Ald1 Hex-t1 CG12229 Gapdh2 Pfk Pfrx Gapdh1 Hex-t2 Hex-A Hex-C
